Tyrosine 3-monooxygenase (TH)
Therapeutic Target Database, successful target

Gene: TH
Synonyms: Tyrosine 3-hydroxylase; TH
Class: Paired donor oxygen oxidoreductase
EC number: EC 1.14.16.2
Function: Plays an important role in the physiology of adrenergic neurones.

Drugs by highest clinical status
Approved: L-Tyrosine (binder); Metyrosine (binder); Tetrahydrobiopterin (cofactor); L-Phenylalanine (binder)
Phase 2: L1-79
Phase 1/2: ProSavin (modulator); OXB-102
Investigative: Meta-Tyrosine (inhibitor); 3-iodotyrosine (inhibitor); 3-chlorotyrosine (inhibitor); 7,8-dihydrobiopterin (inhibitor); alpha-propyldopacetamide (inhibitor)
